Organism: Candida albicans SC5314
Source: Gene Ontology annotations
Aspect: cellular component
Evidence codes: IBA biological aspect of ancestor

Genes annotated directly (2):
- HSE1: part of, IBA
- VPS27: part of, IBA

GO term: ESCRT-0 complex
A protein complex required for the recycling of Golgi proteins, formation of lumenal membranes and sorting of ubiquitinated proteins into those membranes. This complex includes Vps1p and Hse1p in yeast and the Hrs and STAM proteins in mammals.
Identifier: GO:0033565
Synonyms: Hrs/STAM complex; Vps27p-Hse1p complex
Parent terms: is a ESCRT complex
